# CDP-diacylglycerol biosynthetic process

Organism: Rattus norvegicus
Source: Gene Ontology annotations
Aspect: biological process
Evidence codes: IBA biological aspect of ancestor; IEA electronic annotation; ISO sequence orthology; ISS sequence or structural similarity

The chemical reactions and pathways resulting in the formation of CDP-diacylglycerol, CDP-1,2-diacylglycerol, a substance composed of diacylglycerol in glycosidic linkage with cytidine diphosphate.

Genes annotated directly (3):
- Cds1 (CDP-diacylglycerol synthase 1): acts upstream of or within, ISO | involved in, ISS; IBA; IEA; ISO
- Cds2 (CDP-diacylglycerol synthase 2): involved in, ISS; IBA; IEA; ISO
- Tamm41 (TAM41 mitochondrial translocator assembly and maintenance homolog): involved in, IBA; IEA

Genes annotated directly: involved in, IEA (4):
Agpat4, Gpam, Gpat2, Gpat3

Identifier: GO:0016024
Synonyms: CDP-diacylglycerol anabolism; CDP-diacylglycerol biosynthesis; CDP-diacylglycerol formation; CDP-diacylglycerol synthesis
Parent terms: is a CDP-diacylglycerol metabolic process; is a glycerophospholipid biosynthetic process
